# four-way junction DNA binding

Organism: Escherichia coli K-12
Source: Gene Ontology annotations
Aspect: molecular function
Evidence codes: IDA direct assay; IEA electronic annotation

Binding to a DNA segment containing four-way junctions, also known as Holliday junctions, a structure where two DNA double strands are held together by reciprocal exchange of two of the four strands, one strand each from the two original helices.

Genes annotated directly (4):
- rusA (crossover junction endodeoxyribonuclease RusA): enables, IDA PMID:7813450
- ruvA (Holliday junction branch migration complex subunit RuvA): enables, IDA PMID:9493263; IEA
- rpsP (30S ribosomal subunit protein S16): enables, IDA PMID:9288907
- ruvB (Holliday junction branch migration complex subunit RuvB): enables, IEA

Complexes and other annotated entities (2):
- RuvABC Holliday junction resolvase complex: enables, IDA PMID:9637927
- RuvAB Holliday junction DNA helicase complex: enables, IDA PMID:7885479

Identifier: GO:0000400
Synonyms: Holliday junction binding
Parent terms: is a DNA secondary structure binding
